blindness
Saccharomyces cerevisiae S288C, Alliance of Genome Resources disease annotations

An eye disease characterized by a lack or loss of vision.

Identifier: DOID:1432
Synonyms: acquired blindness; amauroses; amaurosis; complete blindness; hysterical blindness; legal blindness
Parent terms: is a eye disease; is a Vision Disorders
Child terms with annotated genes: color blindness (2); Deaf-Blind Disorders (8)
Evidence codes: IEA electronic annotation

Associated genes (6):
- BAP3 (amino acid transporter BAP3): implicated via orthology, IEA based on Slc7a14 (Mmu)
- BAP2 (branched-chain amino acid permease BAP2): implicated via orthology, IEA based on Slc7a14 (Mmu)
- AGP1 (amino acid transporter AGP1): implicated via orthology, IEA based on Slc7a14 (Mmu)
- GNP1 (glutamine permease GNP1): implicated via orthology, IEA based on Slc7a14 (Mmu)
- NTE1 (lysophospholipase): implicated via orthology, IEA based on sws (Dme)
- AQY1 (Aqy1p): implicated via orthology, IEA based on AQP4 (Hsa)

Further genes annotated to more specific terms (10):
- BOR1 (Bor1p)
- GPA1 (guanine nucleotide-binding protein subunit alpha)
- GPA2 (guanine nucleotide-binding protein subunit alpha)
- HTS1 (histidine--tRNA ligase)
- PRS1 (ribose phosphate diphosphokinase subunit PRS1)
- PRS2 (ribose phosphate diphosphokinase subunit PRS2)
- PRS3 (ribose phosphate diphosphokinase subunit PRS3)
- PRS4 (ribose phosphate diphosphokinase subunit PRS4)
- TIM13 (protein translocase subunit TIM13)
- TIM8 (protein transporter TIM8)
